# ORMDL3

Organism: Homo sapiens
Source: miEAA, NPInter mature

microRNAs (25):
- hsa-miR-1914-3p
- hsa-miR-423-5p
- hsa-miR-3184-3p
- hsa-miR-492
- hsa-miR-18a-3p
- hsa-miR-493-5p
- hsa-miR-130a-3p
- hsa-miR-4262
- hsa-miR-429
- hsa-miR-494-3p
- hsa-miR-596
- hsa-miR-877-3p
- hsa-miR-23a-3p
- hsa-miR-200b-5p
- hsa-miR-874-3p
- hsa-miR-532-3p
- hsa-miR-200c-3p
- hsa-miR-23c
- hsa-miR-665
- hsa-miR-150-3p
- hsa-miR-23b-3p
- hsa-miR-3130-3p
- hsa-miR-662
- hsa-miR-181b-3p
- hsa-miR-1224-3p
